Organism: Homo sapiens
Source: Harmonizome dataset DISEASES Text-mining Gene-Disease Association Evidence Scores
Set type: disease
Association: gene-disease associations from automated text-mining of biomedical literature
Measurement: association by text-mining

Genes (236):
VSX1, FBXO7, ZNF469, IFITM2, KERA, TGFBI, KRT12, DOCK9, GREM2, COL8A2, PRDM5, RNF113B, RADIL, MINAR1, DHX9, AIPL1, RAB3GAP1, MIR184, MAMDC2, COL4A4, COL5A1, DPT, FNDC3B, ACP2, ANGPTL5,
PBK, SLC7A3, COL4A2, CHST6, CST1, FLNA, COL4A3, ISL2, KRT3, LOX, SKIC8, TIMP1, SLC7A2, NYX, SBK1, ZIC5, MMP2, TNFAIP6, ZNF133, CTSB, CST2, NID2, DCN, IL1A, CTSS,
DNAJA4, LUM, IRX6, ENO1, MNX1, COL4A1, SP1, NMT1, MMP13, GUCY2D, FARP1, COL13A1, MS4A2, SIM2, MMP9, AQP5, SLC7A1, CRB1, IRX3, FN1, IPO5, CHSY1, SLC24A3, IRAG1, ZEB1,
TIMP3, HEYL, PTPN9, ALDH3A1, IBTK, MMP1, CIB2, ANGPTL1, VSX2, MTHFS, FBN2, MAST4, EMP3, BANP, WNT8A, KCND3, CTSF, ARNT2, ANGPT4, CDK11A, TPGS2, IRAG2, CCL5, TNC, PSMA4,
RNGTT, MAN2C1, MMP10, JCHAIN, SFRP1, CEMIP, C12orf57, CST4, AKAP13, CTSV, COL8A1, RASGRF1, ANXA8, ADAMTS7, SLC7A4, KLF6, POU2F1, MORF4, CDK13, TRIM29, MMP14, FLVCR2, ITGB4, DDT, NGF,
CLMP, DENND2B, SPATA21, RBBP9, LCA5, GSN, FABP9, IDH3A, DCLRE1C, RXRA, NID1, TUBB, CYP46A1, IGFBP5, ANGPTL6, SLC4A11, ZNF501, ZNF763, IREB2, ZNF629, ZNF569, MMP3, FBN1, LAMB2, ANGPTL2,
SCGB1D1, ZNF44, ANGPTL7, NEIL1, PTPRF, VASH1, SCGB2A1, ELOC, BCL6B, ELAVL1, FOXO1, LCN1, STIL, CD207, IGBP1, CTNNBIP1, LTF, TGFB2, ANGPTL3, VCAN, PTGFR, BGN, RPE65, HLA-A, ZNF436,
SOD2, RGN, TULP1, LINGO1, CRABP1, GLB1, CD34, BCL2A1, TNFSF15, CTSG, MIP, TBCE, ACP3, ZIC2, MATN1, S100A4, PKM, KCNN3, CAPNS1, ALK, INPPL1, CTSH, SMAD5, ACTA2, UBIAD1,
ETFA, IRX2-DT, S100A2, SRPX2, ADH1A, DNAH8, TOB1, MPIG6B, TIMP2, GAPDH, RPGRIP1, ITGA3, LDHAL6A, COL6A3, PIGR, CFL1, BSG, FBLIM1, SPSB1, THBS2, CTSK, SFN, PLOD1, SETD2, IL1RN,
BMP4, HCK, ASPH, PGLS, IL1B, MATK, NGFR, APOA4, COL18A1, FEN1, SETD1A

Set: keratoconus
A corneal disease characterized by structural changes within the cornea causing it to thin and change, leading to a protruding conical shape. (Human Disease Ontology, DOID_10126)
